Gene list: Abnormality of the outer ear
Species: Homo sapiens
Database: Enrichr library DisGeNET
Set type: genes associated with a disease
Resource: https://www.disgenet.org

Genes (46):
PEX16, RAI1, PEX13, CHD7, PEX12, NAA10, FREM2, CCBE1, SIX1, PEX10, SALL1, VSX1, GATA4, ESCO2, SIN3A, PEX1, FAT4, FGFR2, ANK1, TWIST1, PEX2, GJA1, FRAS1, ADAMTS3, PEX14,
FGD1, PEX5, BCOR, SEMA3E, SIX5, FGFR3, PIGL, PEX3, PXDN, ERF, PEX19, DACT1, PEX6, PEX26, GRIP1, POLR1C, EYA1, ZNHIT3, KIF1A, PEX11B, TBCE
